Organism: Schizosaccharomyces pombe
Source: PomBase single-locus phenotype annotations

Genes whose perturbation gives this phenotype (1):
- dcp1 (mRNA-decapping complex regulatory subunit Dcp1): dcp1-P69S (amino_acid_mutation, Not assayed or wild type, transcript expression level) PMID:15671491; dcp1-L74S (amino_acid_mutation, Not assayed or wild type, transcript expression level) PMID:15671491

Phenotype: decreased nuclear 5'-3' exonucleolytic mRNA catabolic process
A cellular process phenotype observed in the vegetative growth phase of the life cycle in which the occurrence of an exonucleolytic RNA catabolic process that proceeds in the 5' to 3' direction to degrade mRNA encoded in the nucleus is decreased.
Identifier: FYPO:0003933
Synonyms: decreased 5'-3' exonucleolytic nuclear-transcribed mRNA catabolic process; decreased nuclear 5'-3' exonucleolytic mRNA catabolic process during vegetative growth; decreased nuclear-transcribed mRNA catabolic process, exonucleolytic, 5'-3'; reduced nuclear 5'-3' exonucleolytic mRNA catabolic process
Parent terms: is a cellular metabolism phenotype during vegetative growth
